extrinsic component of omegasome membrane
Macaca mulatta, Gene Ontology annotations

The component of the omegasome membrane consisting of gene products and protein complexes that are loosely bound to one of its surfaces, but not integrated into the hydrophobic region.

Identifier: GO:0097629
Synonyms: extrinsic to omegasome membrane
Parent terms: is a extrinsic component of organelle membrane; part of omegasome membrane
Aspect: cellular component
Evidence codes: IBA biological aspect of ancestor; IEA electronic annotation

Genes annotated directly (2):
- ATG14 (autophagy related 14): is active in, IBA | located in, IEA
- ZFYVE1 (zinc finger FYVE-type containing 1): located in, IEA
